# regulation of viral transcription

Organism: Homo sapiens
Source: miEAA, miRPathDB GO Biological process mature

microRNAs (8):
hsa-miR-155-5p, hsa-let-7b-5p, hsa-miR-149-5p, hsa-miR-203a-5p, hsa-miR-4804-3p, hsa-miR-4720-3p, hsa-miR-5681b, hsa-miR-34a-5p
